methyltransferase cap2 activity
Sus scrofa, Gene Ontology annotations

Catalysis of the reaction: a 5'-end (N(7)-methyl 5'-triphosphoguanosine)-(2'-O-methyl-ribonucleoside)-(ribonucleotide) in mRNA or snRNA + S-adenosyl-L-methionine = a 5'-end (N(7)-methyl 5'-triphosphoguanosine)-(2'-O-methyl-ribonucleoside)-(2'-O-methyl-ribonucleotide) in mRNA or snRNA + S-adenosyl-L-homocysteine + H+. This activity catalyzes the methylation of the ribose on the second transcribed nucleotide of mRNAs and snRNAs.

Identifier: GO:0120550
Synonyms: cap2-MTase activity
Parent terms: is a O-methyltransferase activity; is a RNA methyltransferase activity
Aspect: molecular function
Evidence codes: IEA electronic annotation

Genes annotated directly (1):
- CMTR2 (cap methyltransferase 2): enables, IEA
